protein localization to membrane
Gallus gallus, Gene Ontology annotations

A process in which a protein is transported to, or maintained in, a specific location in a membrane.

Identifier: GO:0072657
Synonyms: protein localisation in membrane; protein localization in membrane
Parent terms: is a intracellular protein localization; is a localization within membrane
Child terms with annotated genes: protein localization to nuclear inner membrane (1); receptor clustering (18); protein import into peroxisome membrane (4); maintenance of protein location in membrane (2); protein localization to plasma membrane (110); postsynaptic density protein 95 clustering (1); neurotransmitter receptor transport to plasma membrane (11); protein localization to membrane raft (2); protein localization to Golgi membrane (4); protein localization to basolateral plasma membrane (1); protein localization to ciliary membrane (9); protein localization to postsynaptic membrane (25); protein localization to cleavage furrow (2); alpha helical protein insertion into mitochondrial outer membrane (2)
Aspect: biological process
Evidence codes: IBA biological aspect of ancestor; IEA electronic annotation; ISS sequence or structural similarity

Genes annotated directly (3):
- HPS6 (HPS6, biogenesis of lysosomal organelles complex 2 subunit 3): involved in, IBA; IEA
- NMT1 (N-myristoyltransferase 1): involved in, IBA; IEA
- CAPN3 (calpain 3): involved in, IEA; ISS

Genes annotated directly: involved in, IEA (16):
ABHD17A ANO1 AP3D1 BLOC1S6 CPE FERMT2 GPHN HGS ITGB1BP1 LAMTOR1 PACSIN1 RAB32 RAB38 RAB7L1 SH3PXD2B ZDHHC15

Genes annotated directly: involved in, IBA (6):
- TM9SF2L (transmembrane 9 superfamily member 2-like)
- TM9SF2 (transmembrane 9 superfamily member 2)
- NMT2 (N-myristoyltransferase 2)
- TM9SF4 (transmembrane 9 superfamily member 4)
- TM9SF3 (transmembrane 9 superfamily member 3)
- PACS3 (phosphofurin acidic cluster sorting protein 3)

Further genes annotated to more specific terms (153):
OPTN, TUSC5, WDR72, GOLPH3, ZFYVE27, KRT18, ACTN2, ARL5B, ANK1, RAB8B, TMED2, ATP1B3, FYB2, RAB31, RAPSN, SLC9A3R2, ARL13B, BAG4, PALM, NUP155, ZDHHC23, GOLGA4, A0A8V0YXK2, VAMP7, NHERF4,
TTC7A, PHAF1, SLC9A3R1, RELN, ANK2, TRIP11, ARF6, ITGB2, JUP, LOC107049666, DLG2, LOC107049991, PRPH2, EXOC4, TOMM70, BLZF1, GAK, PRKCZ, SYS1, EPHA2, CDH2, GRIP1, PIP5K1A, LOC107049500, GGA3,
A0A8V0YRI6, C1QL3, PKP3, RAB6A, BSG, RAB11A, PRKCI, NETO2, EHD3, RAB7A, RAB11FIP3, AMN, RAB26, PRAM1, PEX26, NSG1, FYB1, AGRN, ATP1B1, EFR3B, LHFPL4, TSPAN15, FGF13, CD81, MUSK,
KAT2A, A0A8V1ABB1, PKP2, CACNG2, LRP6, PEX16, GGA2, IFT20, RABEP1, ERBB2, PPIL2, DLG3, MESDC2, CCDC88A, GOLPH3L, ARL13A, MYO1F, ROCK2, PICK1, ZDHHC5, RBM44, LRP4, ZDHHC4, ARF1, RAB8A,
MYO5A, DLG1, SPTBN1, PTCH1, VPS35, NETO1, EMP2, SCRIB, PREPL, MTCH1, ZDHHC7, VWC2, RDX, RILPL1, CACNG3, GAS6, EXOC5, PRPH2L, ERBB4, GRIP2, RAMP3, ARL5A, ANK3, LGI1, LRRC7,
C2CD5, PACS2, PIGW, RFTN1, MPP5, RAB34, PLEKHF1, GOLGA7, GPR158, ZDHHC22, EZR, INPP5K, HSP90B1, ZDHHC2, RILPL2, ITGA4, NSF, STX3, PDZK1P1, SORL1, RAB10, EHD4, CDH1, FAM126A, C1QL2,
GGA1, TESC, EXOC7
